Cell type: CD8 T cell, palatine tonsil
Species: Homo sapiens
Database: Human Reference Atlas ASCT+B tables
Located in: diffuse lymphoid tissue; tonsil T cell zone
Organ: palatine tonsil

Protein markers (2):
CD3 CD8A
